Organism: Homo sapiens
Source: Alliance of Genome Resources disease annotations
Evidence codes: IAGP association of genotype and phenotype

Associated genes (1):
- TOP3A (DNA topoisomerase III alpha): implicated, IAGP

Disease: autosomal recessive progressive external ophthalmoplegia with mitochondrial DNA deletions 5
A chronic progressive external ophthalmoplegia that has material basis in homozygous or compound heterozygous mutation in the TOP3A gene on chromosome 17p11.2.
Identifier: DOID:0111524
Synonyms: PEOB5; progressive external ophthalmoplegia, autosomal recessive 5
Parent terms: is a Progressive External Ophthalmoplegia with Mitochondrial DNA Deletions, Autosomal Recessive
